# Cryptorchidism

Organism: Homo sapiens
Source: Harmonizome dataset HuGE Navigator Gene-Phenotype Associations
Set type: phenotype
Association: gene-phenotype associations by automated GWAS curation
Measurement: genetic association by text-mining

OMIM mapping confirmed by DO. [SN]. (Human Disease Ontology, DOID_11383)

Genes (42):
- CYP17A1 (cytochrome P450 family 17 subfamily A member 1)
- RXRG (retinoid X receptor gamma)
- HSD17B1 (hydroxysteroid 17-beta dehydrogenase 1)
- ESR2 (estrogen receptor 2)
- HLA-DQB1 (major histocompatibility complex, class II, DQ beta 1)
- SULT1A1 (sulfotransferase family 1A member 1)
- RXRB (retinoid X receptor beta)
- CFTR (CF transmembrane conductance regulator)
- HLA-DRB1 (major histocompatibility complex, class II, DR beta 1)
- HOXD13 (homeobox D13)
- PROK2 (prokineticin 2)
- SF1 (splicing factor 1)
- NR5A1 (nuclear receptor subfamily 5 group A member 1)
- TAC3 (tachykinin precursor 3)
- ATF3 (activating transcription factor 3)
- AHR (aryl hydrocarbon receptor)
- CYP1A2 (cytochrome P450 family 1 subfamily A member 2)
- ARNT2 (aryl hydrocarbon receptor nuclear translocator 2)
- SULT1E1 (sulfotransferase family 1E member 1)
- LHCGR (luteinizing hormone/choriogonadotropin receptor)
- NR1I2 (nuclear receptor subfamily 1 group I member 2)
- CYP1B1 (cytochrome P450 family 1 subfamily B member 1)
- PROKR2 (prokineticin receptor 2)
- HSD17B4 (hydroxysteroid 17-beta dehydrogenase 4)
- TACR3 (tachykinin receptor 3)
- FGFR1 (fibroblast growth factor receptor 1)
- COMT (catechol-O-methyltransferase)
- AR (androgen receptor)
- SRD5A2 (steroid 5 alpha-reductase 2)
- ESR1 (estrogen receptor 1)
- CYP1A1 (cytochrome P450 family 1 subfamily A member 1)
- CYP3A4 (cytochrome P450 family 3 subfamily A member 4)
- AHRR (aryl hydrocarbon receptor repressor)
- RXRA (retinoid X receptor alpha)
- RXFP2 (relaxin family peptide receptor 2)
- ARNT (aryl hydrocarbon receptor nuclear translocator)
- HOXA10 (homeobox A10)
- SHBG (sex hormone binding globulin)
- INSL3 (insulin like 3)
- GNRHR (gonadotropin releasing hormone receptor)
- CYP2B6 (cytochrome P450 family 2 subfamily B member 6)
- CYP19A1 (cytochrome P450 family 19 subfamily A member 1)
